# autosomal dominant nonsyndromic deafness 2B

Organism: Rattus norvegicus
Source: Rat Genome Database disease ontology annotations
Evidence codes: ISO sequence orthology

An autosomal dominant nonsyndromic deafness that is characterized postlingual onset in the fourth decade of life with by high frequency progressive hearing loss and has material basis in mutation in the GJB3 gene on chromosome 1p34.3.

Genes annotated directly (1):
- Gjb3 (gap junction protein, beta 3): ISO from CTD; ISO from OMIM; ISO from ClinVar PMID:16077902

Identifier: DOID:0110559
Synonyms: autosomal dominant deafness 2B; AUTOSOMAL DOMINANT NONSYNDROMIC HEARING LOSS 2B; DFNA2B
Parent terms: is a autosomal dominant nonsyndromic deafness
